Compound: UR-8328
Species: Homo sapiens
Database: Probes & Drugs

Targets (4):
- KCNJ11 (potassium inwardly rectifying channel subfamily J member 11): biochemical pActivity 5.6
- ABCC8 (ATP binding cassette subfamily C member 8): biochemical pActivity 5.6
- ABCC9 (ATP binding cassette subfamily C member 9): biochemical pActivity 5.6
- KCNJ8 (potassium inwardly rectifying channel subfamily J member 8): biochemical pActivity 5.6
